Gene list: arap3
Organism: Homo sapiens
Source: Harmonizome dataset GeneRIF Biological Term Annotations
Set type: biological term
Association: gene-biological term associations from literature-supported statements describing functions of genes
Measurement: association by literature curation
ArfGAP with RhoGAP domain, ankyrin repeat and PH domain 3. This gene encodes a phosphoinositide binding protein containing ARF-GAP, RHO-GAP, RAS-associating, and pleckstrin homology domains. The ARF-GAP and RHO-GAP domains cooperate in mediating rearrangements in the cell cytoskeleton and cell shape. It is a specific PtdIns(3,4,5)P3/PtdIns(3,4)P2-stimulated Arf6-GAP protein. An alternatively spliced transcript has been found for this gene, but its biological validity has not been determined. [provided by RefSeq, Sep 2008] (NCBI Entrez Gene Database, 64411)

Genes (5):
ANKS1A, ARAP3, INPPL1, ITGB2, VAV2
